Organism: Aspergillus nidulans FGSC A4
Source: Gene Ontology annotations
Aspect: molecular function
Evidence codes: IEA electronic annotation

Genes annotated directly (1):
- ANIA_01594 (uncharacterized protein): enables, IEA

GO term: ent-copalyl diphosphate synthase activity
Catalysis of the reaction: all-trans-geranylgeranyl diphosphate = ent-copalyl diphosphate.
Identifier: GO:0009905
Parent terms: is a intramolecular lyase activity
